Organism: Homo sapiens
Source: miEAA, NPInter mature

microRNAs (21):
hsa-miR-126-3p, hsa-miR-135a-3p, hsa-miR-138-2-3p, hsa-miR-140-3p, hsa-miR-150-3p, hsa-miR-29a-3p, hsa-miR-3065-3p, hsa-miR-3155a, hsa-miR-3163, hsa-miR-374a-3p, hsa-miR-379-3p, hsa-miR-382-3p, hsa-miR-4318, hsa-miR-450b-3p, hsa-miR-484, hsa-miR-501-3p, hsa-miR-502-3p, hsa-miR-507, hsa-miR-557, hsa-miR-633, hsa-miR-876-3p

microRNA set: SCN3A
